# developmental and epileptic encephalopathy, 14

Organism: Homo sapiens
Source: GenCC gene-disease validity submissions

Genes (1):
- KCNT1 (potassium sodium-activated channel subfamily T member 1): moderate (autosomal dominant, Ambry Genetics); strong (autosomal dominant, Labcorp Genetics (formerly Invitae)) PMID:23086397 PMID:24591078; definitive (autosomal dominant, G2P) PMID:23086396 PMID:23086397; strong (autosomal dominant, PanelApp Australia) PMID:23086396 PMID:23086397

Identifier: MONDO:0013989
